Organism: Homo sapiens
Source: Harmonizome dataset GO Biological Process Annotations 2025
Set type: biological process
Association: gene-biological process associations from curated gene annotations
Measurement: association by literature curation

Genes (324):
SMARCAD1, BICRA, BRD4, H4C7, NAP1L4, NUDT5, HMG20A, CHD7, HIRA, DPEP2, RBBP7, SETDB2, CBX3, MYSM1, RSF1, BRD1, BCOR, KDM7A, MORC2, PWWP2B, BCL7B, VRK1, TSSK6, PML, PCGF6,
ZBTB7A, INO80D, CDAN1, GATAD1, M1AP, LRWD1, BRD7, H2BC4, H2BC9, RBBP4, SMARCE1, H4C15, ANP32B, BRCA1, BPTF, H2AX, TFPT, HDAC11, SKP1, CABIN1, H2AB1, VPS72, HMGB2, NAA60, ARID1B,
SIRT1, ING5, SMARCD1, SMARCD2, DPF3, ZZZ3, SMC5, MYC, SMARCC2, CHD3, KDM4C, NPM3, H1-5, WAC, RNF8, UBN2, MECOM, NSMCE2, CHD4, SATB2, H2BC15, INO80C, CECR2, L3MBTL1, DPF2,
ACTR5, SMARCA4, PHF10, SMARCA2, PCGF2, FOXA1, KAT7, HDAC1, KDM5C, UBN1, H2AZ1, DAXX, ERCC6, GATAD2B, H1-7, PHC1, SUPT16H, DDX11, FAM50A, SOX15, HCFC1, HIRIP3, ASF1A, BARD1, SMC6,
NFRKB, HDAC4, INO80E, SMARCC1, UBE2A, CHD8, H2BC14, SPTY2D1, SF3B1, TOP1, KDM5D, DNMT1, HDAC2, DHX9, SRPK1, RAD54L2, NPM1, H3-3B, MYO1E, CHD1, SRCAP, TOP2A, POLE3, SETD4, SFPQ,
FAM50B, BICRAL, HDGF, CHRAC1, IWS1, MOCOS, NSMCE3, PHF2, H2BC11, KDM5A, PRMT9, HDAC3, SART3, ASF1B, H2AC4, PARP10, HMGN1, PSME4, KAT6B, HDGFL1, NR5A2, COPRS, PRMT1, CHTOP, PRMT3,
HCFC2, NAP1L1, HDGFL2, H3C7, GATAD2A, HNRNPU, EID3, DDX56, SLF1, KAT2A, DEK, SOX9, TAF6L, PRDM16, EZH2, EPC1, PADI4, SMARCD3, SUV39H1, INO80, BRD9, HP1BP3, HDAC10, JARID2, PRMT7,
PRMT8, DPEP3, NIPBL, SOX1, ARID2, ZNF274, VCX, PCGF1, NASP, PRMT2, FBXL19, BRD3, EZH1, H2BC13, KDM5B, MTHFR, EHMT1, MCRS1, MTA1, ATRX, DMAP1, PER2, FOXP3, CHAF1B, THAP7,
PADI2, TNP2, SMARCA5, ARID1A, POTEF, USP36, H3C13, PAXIP1, SUV39H2, PER1, HMGN4, KAT2B, BAZ1B, MACROH2A1, ATAD2B, KDM4F, BRDT, CHD1L, KDM4E, PWWP3A, ATAD2, GRWD1, ESR1, NUCKS1, KDM2A,
CTCF, PKN1, ACTR8, CARM1, BRD2, CHEK1, ACTL6A, NPM2, SIRT6, H2BC1, PRMT5, PRMT6, RUVBL1, NAP1L2, MYBBP1A, MTA2, H2AB2, PIH1D1, RNF2, REST, RB1, HDAC8, HNRNPC, H2BC17, KDM6B,
RUVBL2, TADA2A, TNP1, SNAI1, JMJD6, ACTR6, RING1, YEATS4, ZNF827, NAP1L3, ING4, KDM4B, CFDP1, MTA3, DPF1, LOXL2, SSRP1, BCL7C, KDM4D, HMGN3, H2BC21, PHF8, NSMCE1, PCBP2, RYBP,
SLFN11, INO80B, UCHL5, YEATS2, SMARCB1, SETDB1, ACTL6B, KDM4A, ZBTB1, TET1, BAZ2B, PBRM1, H3-4, TADA2B, SYCP3, YY1, SMARCA1, TCF7L1, H2BC3, CHD6, BAZ1A, SUDS3, KDM6A, SETD7, PWWP2A,
C6orf89, SS18, BCL7A, TRIM28, SLF2, KDM2B, CHAF1A, HAT1, DNAJC9, H2AZ2, BAZ2A, NSMCE4A, ZNHIT1, BANF1, PIWIL1, HMGN2, SAFB, COMMD3-BMI1, MIER1, PSIP1, HMGA2, EZHIP, SATB1, SOX2

Set: chromatin organization
Any process that results in the specification, formation or maintenance of the physical structure of eukaryotic chromatin. (Gene Ontology, GO_0006325)
Link: http://amigo.geneontology.org/amigo/term/GO:0006325
